dengue hemorrhagic fever
Drosophila melanogaster, Alliance of Genome Resources disease annotations

A dengue disease that occurs when a person experiences a second infection with a heterologous Dengue virus (Orthoflavivirus denguei) serotype, which is transmitted by Aedes mosquito bite. The infection has symptom hemorrhagic lesions of the skin, has symptom thrombocytopenia, has symptom reduction in the fluid part of the blood, and has symptom high fever. Four distinct Dengue virus serotypes have been identified.

Identifier: DOID:12206
Synonyms: dengue haemorrhagic fever; DHF; hemorrhagic dengue; Philippine Hemorrhagic Fever; severe dengue; Singapore hemorrhagic fever
Parent terms: is a dengue disease
Evidence codes: IEA electronic annotation

Associated genes (5):
- CG14866 (uncharacterized protein): implicated via orthology, IEA based on CD209 (Hsa)
- lectin-24A (lectin-24A): implicated via orthology, IEA based on CD209 (Hsa)
- lectin-46Cb (lectin-46Cb): implicated via orthology, IEA based on CD209 (Hsa)
- SerT (Serotonin transporter): implicated via orthology, IEA based on SLC6A4 (Hsa)
- tfc (triforce): implicated via orthology, IEA based on CD209 (Hsa)
